SAFB2 (scaffold attachment factor B2)
Homo sapiens, ChEA3, GTEx co-expression library

Content: the 300 genes whose expression follows the factor's most closely across GTEx samples

Co-expressed genes (300):
SNRNP70, AKAP8L, ATG4B, POGZ, ANKS3, LUC7L3, PTOV1, DTX3, ZNF692, ZNF248, ZNF638, NISCH, L3MBTL1, PNISR, MELTF-AS1, RING1, PABPN1, LENG8, INTS11, TSPYL2, ING5, SH2B1, SLC25A27, TUBGCP6, MZF1,
ZNF767P, SEC31B, LUC7L, THOC1, RBM4B, HDAC6, CROCCP3, ZNF540, ATN1, ZNF177, MATCAP1, PHC1, NEURL4, MAPK8IP3, PPP1R3E, NINL, ZNF793, PLCG1, CAPRIN2, RBM10, GRIPAP1, BRF1, TSC1, TSC2, KAT2A,
ZNF875, MKRN7P, RIC3, LINC01089, SRSF5, MRNIP, ZNF334, HINFP, CELF6, NPDC1, CTBP1, DDX17, ZNF83, ZNF76, ZNF135, HSF4, CDK9, TRIM52, EDC4, DPH7, ACD, GPRASP1, ZNF732, ASIC3, RBM6,
WDR6, ZGLP1, MIB2, CDAN1, INPP5E, FLCN, LAS1L, SOX12, RABL2B, FGF17, SUPT7L, RTL5, AFG3L1P, TDRP, EZH1, NEIL1, EME2, MICAL3, USP20, TTC28-AS1, ZNF493, SYNE1, ZFYVE27, DFFB, PAN2,
EML5, SCNN1D, NPIPA1, ZNF780B, GTF3C5, FBXO44, WBP1, ZNF471, DENND6B, CAPN10, ZNF862, FAM153B, SPOUT1, ATXN2, HNRNPH3, PRKRIP1, OSGEP, IFT172, NDUFA6-DT, GIGYF1, STX16, CELSR3, BRICD5, MC1R, RTEL1,
WFIKKN1, MXD4, RHOT2, NTN5, PLK5, NLGN2, GFOD3P, ZBTB46, ZSCAN18, ADAM20P1, LEMD2, AP1G2, CRAMP1, ANKZF1, FAM153CP, MORN1, SFI1, SMG1P7, TMEM120B, DGKE, KCTD6, PRRT2, NME3, MTA1, CDK5RAP3,
CLCN6, PAXBP1, CCNL2, FBRSL1, CAPN10-DT, DMAP1, LRRC74BNL, ZSCAN26, UBAP1L, PRKCZ-AS1, ARHGAP33, TLE2, DMTF1, IARS2, ZNF133, MAMDC4, P4HTM, MEG3, MAST1, GRM6, CROCC, RGS11, ERCC3, CCDC57, RAB26,
ZNF582-DT, CCNP, HAUS5, PRANCR, ZNF483, RBM5, HECTD4, ZNF211, ZNF37BP, INTS3, GNB3, ZNF814, DDX56, POMT1, CIRBP, TPCN1, PCDHA2, PILRB, ABCD4, MUTYH, SPTBN4, TCEA2, C20orf203, UEVLD, RABL2A,
KLF3-AS1, PICK1, TXNDC9, PARP6, FCSK, PLXNA3, AGAP6, MADD, NRN1L, ZNF226, KAT8, USP21, GGT7, BBS1, RNF215, SAFB, VARS2, LINC00304, SMARCC2, RBCK1, ANKRD13B, CCDC66, CIC, SPACA6, TMEM175,
RHOXF1, C19orf81, SLC27A1, ZNF506, APBB3, ZMYM3, LRP2BP, DDX51, PHF1, ERAS, KPNA5, ARMCX4, SIN3B, UCKL1, SYNGAP1, ZNF606, TMEM178A, PIDD1, MCF2L, SSPOP, YPEL4, TMEM94, PURG, MPHOSPH8, EOLA2-DT,
TMEM145, ZNF517, CDRT4, HNRNPA2B1, VAMP7, ZFYVE28, TNFRSF25, UNKL, CLASRP, ZNF436-AS1, KMT5C, ACVR2B, GPR173, NPRL2, IFT140, PHF21B, C1orf35, MTERF4, PKD1, WDR59, QSOX2, PHF2, ZNF182, ZNF528, SRRM3,
CFAP298, TFAP2E, ICA1L, PRR36, ZNF549, STK36, POU6F1, TNRC6A, TRO, MYT1, CELF1, WDR33, UPF3A, IRGQ, ZNF607, DEF8, XKR7, SRRM2, CEP290, FZR1, IGDCC3, UNCX, ZBED8, NSUN5P1, LINC02054
